Set: FBXW4
Species: Homo sapiens
Database: Harmonizome dataset Pathway Commons Protein-Protein Interactions
Description: F-box and WD repeat domain containing 4. This gene is a member of the F-box/WD-40 gene family, which recruit specific target proteins through their WD-40 protein-protein binding domains for ubiquitin mediated degradation. In mouse, a highly similar protein is thought to be responsible for maintaining the apical ectodermal ridge of developing limb buds; disruption of the mouse gene results in the absence of central digits, underdeveloped or absent metacarpal/metatarsal bones and syndactyly. This phenotype is remarkably similar to split hand-split foot malformation in humans, a clinically heterogeneous condition with a variety of modes of transmission. An autosomal recessive form has been mapped to the chromosomal region where this gene is located, and complex rearrangements involving duplications of this gene and others have been associated with the condition. A pseudogene of this locus has been mapped to one of the introns of the BCR gene on chromosome 22. [provided by RefSeq, Jul 2008] (NCBI Entrez Gene Database, 6468)
Link: http://www.ncbi.nlm.nih.gov/gene/6468
Set type: interacting protein
Association: protein-protein associations from low-throughput or high-throughput protein-protein interaction data
Measurement: association by data aggregation

Genes (57):
- GABARAPL1 (GABA type A receptor associated protein like 1)
- GABARAP (GABA type A receptor-associated protein)
- RCAN1 (regulator of calcineurin 1)
- A2M (alpha-2-macroglobulin)
- HNRNPR (heterogeneous nuclear ribonucleoprotein R)
- RNF32 (ring finger protein 32)
- KRT4 (keratin 4)
- DDX5 (DEAD-box helicase 5)
- MAST1 (microtubule associated serine/threonine kinase 1)
- ATG4B (autophagy related 4B cysteine peptidase)
- COPS3 (COP9 signalosome subunit 3)
- TCP1 (t-complex 1)
- RUVBL1 (RuvB like AAA ATPase 1)
- REST (RE1 silencing transcription factor)
- CCT2 (chaperonin containing TCP1 subunit 2)
- GPS1 (G protein pathway suppressor 1)
- DHX9 (DExH-box helicase 9)
- SLC25A11 (solute carrier family 25 member 11)
- CCT7 (chaperonin containing TCP1 subunit 7)
- STK4 (serine/threonine kinase 4)
- NLK (nemo like kinase)
- CCT5 (chaperonin containing TCP1 subunit 5)
- SYNE2 (spectrin repeat containing nuclear envelope protein 2)
- ATP5PD (ATP synthase peripheral stalk subunit d)
- CUL1 (cullin 1)
- UBC (ubiquitin C)
- PPP2R1A (protein phosphatase 2 scaffold subunit Aalpha)
- PFDN1 (prefoldin subunit 1)
- CCT3 (chaperonin containing TCP1 subunit 3)
- CCT8 (chaperonin containing TCP1 subunit 8)
- COPS6 (COP9 signalosome subunit 6)
- COPS7B (COP9 signalosome subunit 7B)
- DCTN1 (dynactin subunit 1)
- COPS8 (COP9 signalosome subunit 8)
- PSMA2 (proteasome 20S subunit alpha 2)
- ECSIT (ECSIT signaling integrator)
- NUP205 (nucleoporin 205)
- PPP2R1B (protein phosphatase 2 scaffold subunit Abeta)
- ATG3 (autophagy related 3)
- MCM4 (minichromosome maintenance complex component 4)
- SEMG1 (semenogelin 1)
- RNF20 (ring finger protein 20)
- RPN1 (ribophorin I)
- SLX4 (SLX4 structure-specific endonuclease subunit)
- COPS2 (COP9 signalosome subunit 2)
- COPS7A (COP9 signalosome subunit 7A)
- SKP1 (S-phase kinase associated protein 1)
- SLX4IP (SLX4 interacting protein)
- PAGR1 (PAXIP1 associated glutamate rich protein 1)
- COPS4 (COP9 signalosome subunit 4)
- CDC37 (cell division cycle 37, HSP90 cochaperone)
- SKIC2 (SKI2 subunit of superkiller complex)
- YWHAH (tyrosine 3-monooxygenase/tryptophan 5-monooxygenase activation protein eta)
- COPS5 (COP9 signalosome subunit 5)
- CCT4 (chaperonin containing TCP1 subunit 4)
- RNASEH1 (ribonuclease H1)
- ERCC4 (ERCC excision repair 4, endonuclease catalytic subunit)
